Organism: Homo sapiens
Source: Gene Ontology annotations
Aspect: biological process
Evidence codes: IBA biological aspect of ancestor; IDA direct assay; IEA electronic annotation; IMP mutant phenotype

Genes annotated directly (8):
- PUS3 (pseudouridine synthase 3): involved in, IMP PMID:27055666; IBA; IEA
- TRUB1 (TruB pseudouridine synthase family member 1): involved in, IMP PMID:33023933
- RPUSD2 (RNA pseudouridine synthase domain containing 2): involved in, IDA PMID:41136621
- RPUSD1 (RNA pseudouridine synthase domain containing 1): involved in, IDA PMID:41136621
- PUS1 (pseudouridine synthase 1): involved in, IMP PMID:15772074; IEA; IBA
- PUS10 (pseudouridine synthase 10): involved in, IDA PMID:30530625; IDA PMID:31819270; IMP PMID:33023933; IBA; 1 more
- PUS7 (pseudouridine synthase 7): involved in, IDA PMID:29628141; IDA PMID:34718722
- PUSL1 (pseudouridine synthase like 1): involved in, IDA PMID:41136621; IBA

Further genes annotated to more specific terms (2):
- RPUSD4 (RNA pseudouridine synthase D4)
- TRUB2 (TruB pseudouridine synthase family member 2)

GO term: tRNA pseudouridine synthesis
The intramolecular conversion of uridine to pseudouridine in a tRNA molecule.
Identifier: GO:0031119
Parent terms: is a pseudouridine synthesis; is a tRNA modification
Child terms with annotated genes: mitochondrial tRNA pseudouridine synthesis (3)
